microRNA set: ribosomal large subunit biogenesis
Species: Homo sapiens
Database: miEAA, miRPathDB GO Biological process mature

microRNAs (2):
hsa-miR-100-5p hsa-miR-16-5p
